GO term: internal N(7)-methylguanine-containing RNA reader activity
Species: Mus musculus
Database: Gene Ontology annotations
Description: A protein adaptor that recognizes and binds an RNA molecule modified by N(7)-methylguanine (m7G), a modification present at internal sites of mRNAs and some non-coding RNAs.
Identifier: GO:0160089
Parent terms: is a protein-RNA adaptor activity
Aspect: molecular function
Evidence codes: IEA electronic annotation; ISO sequence orthology

Genes annotated directly (1):
- Qki (quaking, KH domain containing RNA binding): enables, IEA; ISO
